Tauopathy (part 2 of 2)
Homo sapiens, Harmonizome dataset DISEASES Text-mining Gene-Disease Association Evidence Scores 2025

Tauopathies are heterogeneous neurodegenerative diseases characterized by the deposition of abnormal tau protein in the brain. (Experimental Factor Ontology, EFO_0005815)

Set type: disease
Association: gene-disease associations from automated text-mining of biomedical literature
Measurement: association by text-mining

Genes, continued:
HDAC10, HLA-C, INSIG1, SUV39H1, IFNA7, DAOA, KCNC3, TAF1, TK2, PTAFR, JAK3, DAPK2, MGST1, CSNK2A1, GPI, ANXA11, NUCB1, MAML2, PRODH, TRPV3, VAC14, IDUA, ATP5MC1, FYCO1, SCN3A,
CAPNS1, HNRNPAB, PROK2, GFER, P2RY14, AURKB, SFTPC, THBS2, TIGAR, AZIN2, AP4M1, TFR2, SERF1A, MTHFD1, EEF1A2, LRRC37A2, IST1, HSD17B4, SMAD9, WDR45, DKK4, FRZB, OPCML, SELENOK, ITGB5,
GPR119, CLASRP, AZU1, KIAA0319, STMN4, USP19, EPCAM, MAP4K4, PPBP, NDRG2, RPL19, MAML3, NPC1L1, SLC39A13, FGFR2, CBLN4, TNIK, ITGA5, SNTA1, CST4, TRIM28, PADI3, RAD51, UGT1A10, CFI,
SLC13A5, CLPB, GABRG3, ANXA6, PAK1, ATP5F1E, NEDD9, AUTS2, LGALS1, YTHDC1, TNFSF13B, USP18, DYNLL1, SNX33, IRGM, BLVRB, EPHB1, GLIS3, PLXNB1, NDUFS6, ACTN1, HSD11B2, ATF6B, UBE2L3, BSN,
ABCC4, MAP1LC3C, RYK, KCNN3, PLXNA3, ENSA, GABRA4, FGF23, SOX3, SLC4A10, MYOG, DIP2A, TWNK, ATP5MG, TSPAN16, SPRED1, UQCRB, DDB1, PLD4, GDAP1, TFB2M, FSCN1, RBMX, IL17RA, AZGP1,
USP25, IL27RA, BLNK, CHMP6, CHCHD4, HNRNPF, NDFIP1, MRTFA, TRIM2, SCRN1, MCAT, RBFOX2, DDN, RABGEF1, FZD2, RPS6KA5, GGT1, PPP2R1A, MAGI2, USP8, PTCH1, APOH, SEMA5A, SEMA6A, SYVN1,
RGS5, CA5A, C8A, CYP27B1, PPRC1, KREMEN1, PAX7, CPNE6, ZIC1, CSK, PDXP, SLC38A9, DCTN2, CHRNA2, CYP17A1, CD93, CLTB, EPHA5, LRP3, PTGES2, NDUFA11, HAPLN4, VAMP4, CCT4, NT5C1A,
SLC4A4, SFRP1, ATP6V0C, PIAS1, BPTF, KIFAP3, SLC38A1, COX6A2, TOP2A, KCNIP1, SLC30A5, SELENOW, STOM, ERP29, MGAT3, NCK2, COX7A2L, CCL24, DDX5, PNMT, SLC5A3, MICU3, NISCH, KDM6A, TUBB1,
NKX2-1, CACNA1S, LY6H, CPEB3, NFKBIB, PCYOX1L, MOGS, NDUFB7, SRGN, DUSP5, SEMA4F, RETREG1, EPN2, MAP3K1, MARVELD2, PRDM16, GJB2, UGT1A7, STARD3, IQGAP1, COL3A1, CIP2A, CDC25A, UGT1A1, HMBS,
NLRX1, NCK1, CRTC1, ADGRG1, STK24, CAPN3, CTCFL, ATP6V0A1, CABP1, PDCD6, UQCRH, RING1, SEPTIN3, SLC7A1, UCHL3, PNMA2, WASHC5, GSTO2, SGMS1, PAEP, STAU1, CXXC1, PTPRN2, DELE1, ADCY2,
SLC11A1, RTN4RL2, NLRP7, MAFG, SOST, CCT5, TFB1M, KMT2A, ID2, SPPL3, PDK1, PLA2G3, LTA4H, SLC15A1, IFITM1, GM2A, ATP6V0D1, ARHGEF15, ZEB2, MARCO, HLA-DQA1, GRK1, IL17F, DDAH2, DEGS1,
BAK1, OSTN, GDI2, SEMA7A, SLITRK1, EGLN1, SUZ12, SUMO4, ARL8B, MYO5C, ATP6V1E1, SLC29A1, NAV3, HCRTR2, APTX, VPS11, TNNI3, CRYM, FZD4, CARNS1, UQCR10, PDGFA, EN2, PON3, CADPS,
RPS18, MASP1, NUP98, EBF1, NDUFB6, UGT1A8, MOV10, ATP6V1H, ZNF224, CADPS2, LHX3, PRIMA1, PDLIM5, ATP2B1, DDX3Y, HADH, NCOA3, FUT2, CHRNA7, BDH1, MGRN1, PZP, HPCAL1, PEX7, SORD,
ALOX12, PAICS, RPL11, HEY2, NFAT5, OAT, ZBTB20, KLB, H1-5, KCNA5, EPHA3, ALKBH1, NLRC5, NOVA2, ARHGEF7, TANK, SSTR4, IDS, CDH23, HAVCR1, SCFD1, RTN4RL1, TENM4, TPCN2, ABCG5,
METAP1, MCCC1, LBR, SLC30A7, ACTA2, PAFAH1B1, ATP2A3, ERC1, BRSK1, SOCS2, CERS6, FAM3C, EIF4A3, AP2M1, GGA2, EGR4, OTUB1, LCN1, NXN, IL6ST, PTPRG, GPR37L1, TNFRSF11A, BCL6, GDI1,
TLR10, SCN11A, ADAM28, NRG3, TRAF1, RIT2, U2AF2, CNOT1, DNAJB9, POLRMT, CA9, SMARCA5, PGD, SLC22A8, CNIH2, AKR7A2, P2RX6, ADH1B, LMAN1, PCK1, YTHDF3, SYT6, MX2, CD1A, HBA2,
CCN1, CALHM4, EHMT1, RGS8, GYS1, AOX1, GAK, SNRPN, HS3ST4, RAD50, PTPRB, CARM1, FOXC1, C19orf12, PFN2, NPY1R, RGS19, CA7, RAG1, IGBP1, TNFRSF12A, RAN, PSD, CACNA2D3, NR2F2,
TSC22D3, SLC39A7, BCAR1, TIMM17A, P2RY1, MARCHF6, LMX1B, CYTH1, CKAP4, GGPS1, DNAJB4, ATOH1, CACNA1I, AIFM1, NTM, MS4A2, MYLIP, LIMK2, GIT1, ZFYVE27, CIDEB, ID1, ALOX15B, AP4E1, FSTL1,
CHRNB4, USP13, FGFR3, KLRK1, GDF2, PCSK2, ISYNA1, COL6A1, KCNN2, RGS14, F10, JMJD6, SNAI2, KDM5D, SYNGR1, SPPL2C, OLFM1, ECSIT, ZBTB16, PSMB6, HTATIP2, KLF5, DHX9, RARRES2, TOR1A,
NDUFA8, ASPN, MAZ, APC, ECHS1, ETV2, EIF5, WIF1, NRIP1, MT1G, OPHN1, ADH6, SMDT1, SRSF7, GPC6, TG, PDHB, KISS1, HIF3A, F13A1, TBC1D4, CCT2, SLC46A1, RB1, AQP3,
TRDMT1, SPRN, CDH8, TOMM5, COL2A1, GABPA, SLC23A1, SRI, NGLY1, SERPINC1, ATG4A, DR1, ACYP1, NPY2R, TAGLN3, FAM222A, KHSRP, LAPTM5, ACOT1, LHX8, EMP1, ANXA4, CACNB2, TUBB8, ELMO1,
SLC6A6, DNM3, GAST, VHL, GP6, MDM4, NFIL3, GAS1, ADAM19, RHOG, RAP2A, AQP9, DFFB, IFT122, DNAJB11, GFPT2, GYPA, PAX3, ACOD1, BTG2, TSPAN15, IGF2BP1, SLC27A1, SCARA5, GAPDHS,
COASY, PEA15, NCAPH2, SH3GLB2, CCL23, MSANTD4, ATR, TLE1, HSPA6, TRIM8, GABRA3, NR1I3, ACSL6, GNB1, PRSS36, CA14, CSE1L, CUL2, CBX5, DVL2, MCIDAS, RAB8B, CLCN3, TERF2, MACF1,
VPS4B, DMPK, C9, NDN, CLDN12, PSPN, ADRA2C, GSTA1, ITM2C, RPL7, SLC15A2, ADAMTS9, CHKA, SPTBN1, SKP2, FUT4, SESN1, MAP2K2, PNKP, EPB41, IL37, EFS, KDM5C, FEZ1, PLCB2,
SEMA3C, ID3, CA5B, LSR, CYB5R3, RRAGC, IRF9, ATP5ME, S100A11, ABCD3, NDUFAF6, CDC25C, INPP5A, CASK, NTNG1, GRPEL1, NDRG1, PLB1, LIFR, GFM1, BRD2, LYZL1, SLC39A12, CAMK1D, CA8,
NINJ1, CNBP, COL6A2, FXYD1, ENC1, TRPV6, SAA4, POR, FH, MTFP1, ILF3, SLC38A2, CYSLTR2, OTC, C5AR2, GABRG1, MAP2K5, ATG4D, NEU2, LHCGR, FCHO1, DDX4, AKR1A1, LGALS8, BMP1,
ALYREF, LRPPRC, TRIM13, PRMT5, TRMT61B, NTN5, TNKS2, PRKRA, NXF1, HERPUD1, COLEC12, CDC50A, SERPINB1, ZBP1, XCR1, MSRB3, PRKAA2, HAPLN1, NOXA1, POLDIP2, H2BC12, SERPINB2, MT1A, CELSR2, ADAM23,
CRYGD, ADAMTS2, DVL3, KIF21B, PARG, SLC22A5, DNAJA3, CORO1A, NDP, RGS12, ERMN, RHOQ, SCG3, FOSL1, SACS, GCGR, SVOP, OSCAR, TGM6, DPPA2, NHLRC1, STING1, PLD6, NPTN, HLA-E,
SHMT2, TWIST1, NDUFB4, LYPLA1, RPS3A, VPS18, PNPT1, IBSP, ARHGEF2, KIF2A, CHAC1, OSBPL5, AGTPBP1, TRANK1, PCK2, RBM45, UTY, NRP2, PAK6, LPIN1, MGP, DUSP22, CLCN7, STX8, PACS1,
RAB1B, SNX9, ABCC2, RGS20, CYP2C8, NRDC, MEIS2, C1QL2, ZBTB21, ATP6V1G2, RPL22, TBX1, CHRNA6, PISD, FTMT, ACADM, S100A7, F7, SLC30A8, SEMA6D, PLCB4, HCFC1, COX11, GAS2, PNPLA6,
SOAT2, STK39, PRXL2A, SOS2, NDUFB9, C1QBP, ADGRB3, PSME1, ID4, H2BC5, VMP1, NKX6-1, PCDH10, PFKP, ADGRA2, HSPH1, TIPARP, NUCKS1, CEBPZ, CERS4, INSC, PTPN6, CA6, SLC16A2, HADHB,
EHD1, HAVCR2, RBM15, MYH9, PCSK6, TCF3, LUZP2, CAPN10, UBE2E3, RAB32, PPA1, PAM, FGR, STOX1, UBR1, IL18R1, RILP, NAAA, THRB, NNMT, LATS1, GNLY, RAB3B, AFDN, CCN4,
TAAR6, LRRC4C, ALAD, SNX8, DLAT, TAGLN2, SLC2A9, EMX2, PIK3R2, SLC9A9, DOC2A, AFP, KCNJ9, GPR158, LIPG, PELI1, ACSL5, H2BC4, RPL6, KLF6, PARN, NALCN, SERF1B, NDUFC2, CAPN5,
ITGA2, TIMP4, TOMM6, ZAP70, NRAS, SOX17, ESRRG, DEFB1, GZMA, NDUFC1, ERLEC1, PLA2G4E, SEZ6L2, GFRA2, GDA, BMPR2, IGLL5, HS3ST2, COPB1, PTK7, PSMD2, IL10RB, NEUROG3, DLX4, TRIM63,
TSPAN5, SCD5, MAPK15, NCKAP1, GNB5, CACNB4, IFNGR2, BEND3, MXRA8, OCM, RGS16, NSUN2, ACBD3, EPS8, MAPRE1, CAMKV, SLC25A19, SH2D1B, LRRC7, NDUFA12, PSMA3, JAM3, NCOR2, XRN1, ACER2,
SELENOI, GGH, PSMC3, KCNQ5, EPG5, TST, PPEF1, RCC1, CDKN1C, PPP2R3A, RAB13, RBBP4, MAPK6, PROCR, DEFB4A, EPM2A, NOXO1, AKR1C3, MED20, DNMBP, ADCY3, ADNP2, ITLN1, HEPH, PML,
ERN2, CDK5RAP2, SLC25A6, TRIM31, ACTC1, CDC20, HIPK3, CDH9, METAP2, KAT6B, H2AC1, PDXK, LSAMP, CHCHD3, GLYATL1, MTRR, SGSH, IL18BP, SGMS2, ST8SIA4, LILRB4, SLC16A8, TRHR, RGS11, TRIM25,
UTRN, DTNA, PSME3, HES1, KCNK3, SH3RF3, PDE3A, PLXNB2, CNTNAP4, CNGA1, CEACAM5, ITGA6, AQP5, GRINA, ARHGAP26, NLRP4, CPT1B, CD2, WNT11, TXNL1, FSHR, DCLK1, SMAD5, FZD5, ARHGEF6,
CACNG3, XPA, SOX4, H2BC9, ICAM3, RARG, HS3ST5, PSMA5, SHPK, MCF2, CYP2J2, M6PR, PIEZO2, PFDN1, SLC25A20, MUSK, SLPI, TFF3, CLEC10A, CPEB4, BCAS1, CLASP2, PARP2, PLVAP, SCARA3,
GNA13, BCKDK, CARD8, ATG4C, CA13, CD151, SRSF4, MTNR1B, MYH11, EPB41L1, PDX1, FECH, NUPR1, CD3E, ADAM15, CHRNA1, SPTBN2, GNG3, MGARP, EHD3, NCOA1, RPS4Y1, SYNDIG1, ERC2, LGR5,
RAB21, TRIP4, C20orf203, TPT1, LTN1, EIF3B, ALDH1A2, SEC24C, PLA2G5, TMEM201, RAPSN, CXCL3, LRCH4, CBLN2, OXA1L, BSCL2, DMTN, ATL2, TRAP1, PRR5, TMOD2, FBN1, PTPN22, PSMD8, AMIGO2,
PYCR1, PDE1C, MC1R, SLC41A1, WNT6, GABRA6, ADH1A, ATG9B, LAMTOR1, PAPOLA, RPL21, ABCG8, AURKA, PSMA1, DCAF11, RAB3IP, PLK3, TNNT2, EXO1, CDS1, RPS2, LNPEP, RORC, KTN1, HADHA,
SLC25A28, WT1, DSTN, LINGO2, RIMS2, ARR3, EBF3, ADRA1B, RPLP2, P4HA1, FOXA1, CES2, KLF14, SH3PXD2A, UGT2B7, PDE4C, HNRNPM, SEC22B, MGAT1, CHRNB3, OGN, RNF182, SEPTIN11, RSAD2, NAPRT,
BHLHE41, NFIC, SLC18A1, IPMK, LIG3, CRYL1, S1PR4, SLC25A3, LRRC8D, LYPD4, PRKCSH, RFX1, PSAT1, RNASEL, RXRG, UBE2V1, ZYX, DYSF, KIF3A, LUM, MBLAC1, HEBP1, RPS5, PANK1, DBR1,
DGAT2, EXOC4, SMS, ZDHHC5, IRF2, KIF13B, UBTF, DAB2, HARS2, RRAS, PI4K2A, H2BC3, B3GAT1, SLC22A2, NFYA, IGFBP6, FOLR3, HHEX, IL1RAPL1, CASP14, VSIG4, PSMB4, NAPG, NOTUM, P2RX5,
TPK1, APOL1, SETD7, RAMP1, DERL1, ATP1B2, FIGN, YARS1, PSMB7, SRSF10, DNAJB8, GTPBP1, CREB3L4, CDK5R2, HPSE, WASHC4, H2BC15, DST, UBQLNL, SFN, EPN3, MAP3K3, NPS, SP8, A1BG,
PCDH9, IDH3A, CLIP1, H2BC1, UNC5B, RPL5, PNP, ATP8A2, DDO, VTA1, DPP8, PLA2G2D, NFS1, GPR50, VKORC1, MDFIC, PDE3B, UNC13C, PRKCH, MASP2, IL24, S100A13, MAGED1, ADH1C, PPFIA3,
RRAGA, SLC9A7, ECRG4, SLC17A5, GART, CXCR6, CXCR5, SLC24A2, ACKR3, CHRDL1, LPP, ACTR2, SLCO1B1, FBLN1, KPNB1, TUFM, PPP1R15B, APOBEC1, H1-3, DCDC2, TSPAN6, NFIB, RGS17, STAB2, OAS2,
LRP11, AVPR1A, ARSL, H2BC14, SH3KBP1, IP6K3, RCE1, CSTA, CLK3, CACYBP, ANKZF1, PLIN3, RUNX3, SRGAP2, SATB1, ELFN1, H2BC11, BCL2A1, SNX32, ZNRF1, SULT1C4, GPR78, NDUFA3, TMEM11, SAT1,
SRGAP3, CAPZA2, STAMBP, ACOX3, CREB5, HOXB8, ADAM30, B4GALT6, NCDN, NFKBIE, UHRF1, LRRC4B, PSMD9, DYRK4, TPM1, USF2, WEE1, LTC4S, HNRNPA0, PLEKHF1, CIZ1, NLRP10, DOCK4, LRRC8E, GJA4,
KCNAB1, H2BC18, HDAC7, TICAM2, VPS39, SNX12, OGDHL, MVD, ACYP2, DPYSL4, SAMM50, PAX2, RFK, PRUNE2, DDHD2, NDUFA13, ALDH6A1, NDUFAF3, KCNE1, TFEC, ADAM8, ATAD3A, ABCA5, SLC25A11, POU2F1,
DPP7, GPC5, ESYT2, HVCN1, PKP4, GLA, AIMP2, H2BC13, CRABP1, ZNF655, CYTH4, NR2F1, TSHZ2, TNIP1, RBM43, NUTF2, CPEB2, NDNF, LOXL1, DSPP, PTCD2, HMGN1, NEU4, PPFIA1, FAM180B,
NIPA1, CCDC127, PGLYRP1, DACT1, GP1BA, WNT2B, PLS1, RGS21, SRPK1, H2BC17, RANBP17, F9, LRRC8C, SELENOT, CLINT1, GABRQ, ACTR10, LCP1, MYL2, TTC1, SLC30A9, SSBP1, KCND1, PAPOLB, CSNK2B,
MVK, TAOK2, ELOVL4, ACTN2, SLCO2B1, HSPA13, SPN, KCNG1, EAPP, RAB31, SULT1B1, MARS1, CHMP4A, KPNA2, PFDN5, HSD3B1, CACNA1F, NECAB1, SPOCK3, H1-1, DLGAP4, STON2, CACNA2D2, TRIM46, PLP2,
NUP153, RHBDF1, CLPTM1, NXPH1, COBL, H2BW2, AKAP6, GUK1, MCUB, GPATCH2, CAPZA1, UBD, GADD45GIP1, RAD52, GNAS, SLBP, FDX1, BIK, ANO6, IMMP2L, ESAM, PF4V1, EIF4EBP2, P4HA2, ZDHHC8,
PSMA4, RNF31, PRSS12, WASHC3, ITGA1, MARS2, CACNA2D1, SULT1A1, PEX19, AAK1, RPL26, H2BW1, MDGA1, LIN7C, KLF9, FHL2, FCN2, WARS2, ERP44, EIF5B, ACTA1, PAPOLG, XRCC4, PRSS1, RGS18,
PLCB3, USP9Y, TRIM9, PDP1, TAAR5, GNA15, IGF2BP2, TAL1, KIRREL3, NLN, ATRX, TBXA2R, TMPRSS15, STEAP1, PTPRQ, PAK4, ACTN4, POSTN, SYNJ2BP, CFHR1, LACRT, PPP1R14A, RFX4, NPIPA1, GPR183,
AHNAK, COL6A3, C1QL3, SCAMP5, PUM1, KCNH6, RSPO1, PPP2R5C, SMPD4, ELP3, DAAM1, PIK3C2A, SEMA3B, ZDHHC21, OS9, SYNM, MNX1, SETD2, CENPV, EPHB4, TIE1, SUMF1, GLI3, CHN2, SCO2,
SETDB1, MYCBP2, CCL15, MYF5, PSMF1, UBA7, SEC13, NELFCD, MS4A3, NTHL1, ATP5MC2, PRKAR2B, CEND1, ACTN3, CCL25, CSF3R, UBE4A, MYCL, TREML4, LACC1, ALDH4A1, MUTYH, NDRG4, SRSF5, FLT3LG,
GPR132, MCUR1, CHMP3, PTDSS1, KRT18, PPP5C, SLC10A2, HCST, LARS2, ROBO3, PSMA6, ARHGAP1, TMEM163, PAPPA, PTPN2, SLC9C1, GOSR1, CNIH4, USP6, IZUMO1R, CDO1, POU3F4, G3BP2, SLC31A2, AEBP1,
TBC1D17, SUN1, RNF103-CHMP3, RLBP1, GTF2B, PDP2, CDC25B, COTL1, SLC22A3, HLA-G, GSTM5, ATG2A, DAP, KCNAB2, MIP, TMOD4, ABCB6, GRAP2, EGLN3, JAM2, MSRB1, SLC39A9, GGCT, ATP6AP1, CDK8,
SIPA1L2, RILPL1, HDGF, GPRIN2, MMP16, DPYSL5, CCT8, EPN1, CRAT, VSX2, CAPRIN1, ARAF, ELOVL7, ABI1, NPHS1, DNA2, LGALS3BP, ACER1, PPP6C, SAMHD1, ACKR2, RAD21, C4BPA, ANXA3, ESRRB,
LSM4, GNE, TSPAN10, MT1X, SCAI, SLC39A10, MTERF1, NPSR1, EIF2A, CCND3, ACSL3, SCN4B, WNT10B, F11, SLC39A6, DUSP10, PGAM4, NPPC, DDX17, ACAA1, NOP56, DDR1, GJA5, SRM, WNT16,
SEC62, KLK15, PCDH19, TNXB, ARHGEF9, TBXAS1, DSCAML1, CYP39A1, SIM1, USP5, BLOC1S1, USP35, SIGLEC9, KSR1, PMF1-BGLAP, SLC25A18, PMP22, ADCY6, RGS13, CSF2RA, CD109, PDE7B, SLC5A8, GOLGA1, RAD23A,
EIF2B5, LRFN2, TIMM44, SOX8, OAS3, SLC25A1, EBP, PSG5, PLLP, ALAS1, PAOX, MAFK, RNF5, SIX3, CUL5, PSME2, C2, ABCB5, CCZ1, ESS2, USP15, MAN2A1, FOXD3, RPL18, TYMS,
ZC3H12A, CCKBR, RECK, TRPM1, PSMA2, CRYAA, RNF4, NINJ2, PTMA, CALCA, VPS72, RAB38, GBX1, UBE2L6, GNG2, PCYT1A, RHOC, GPR88, ATRN, LPAR6, IL32, TMCC2, FLG2, SULT1C3, MPP3,
ASGR1, S100A2, SLC4A9, SRPX2, F8A2, TXNRD3, RHCE, PCNT, POU4F2, AMH, GRB10, SRRM4, CHDH, LAMA2, USP11, TSHZ3, GOLGA3, RAD18, BCL11A, ENO3, TMED2, LIMS1, LOC102723407, GNAL, MKI67,
UBE2E2, COL17A1, RASGRP1, LETM1, XCL1, HSD3B7, ATP6V1D, SMOC2, INF2, ATAD1, AQP2, MAFF, CAND1, CHD4, INSRR, GATA6, ELOVL1, GLG1, RPL4, GLE1, SHKBP1, SENP5, GPR52, TFPI, SUCLG1,
SERF2, ACTR3B, CCL18, HBA1, WDTC1, MUC2, CYB5R1, NDUFB11, MYL9, LGALS9, CXCL6, DUSP16, ALDH3A2, THRA, MKNK1, KCNK6, RAB3IL1, STK32B, IL2RG, ASPM, HNF1B, IL18RAP, VAV2, ABL2, CCZ1B,
AKAP12, GPR75, FAP, ACER3, CAVIN1, SLC27A4, NETO1, RAD23B, TSLP, POLB, PFKFB4, PSRC1, CNDP2, TRIM47, PSMC1, PLXDC2, TRIM17, FLG, PTPRU, SLC22A1, ACTL6B, COX7A1, ASIC3, FMO3, PIDD1,
GDAP1L1, CLDN4, ASPNAT, RPL12, CYTH2, EXT1, TAAR8, CRYBB1, SLC13A4, CYP8B1, ZDHHC6, UGT1A9, UBXN6, GSS, ATP10A, KPNA6, RPL30, SENP6, NPR1, RPS15, SMARCA1, SORBS2, PEX5L, RAP1B, RNF2,
ARHGAP35, LAMC1, CCPG1, MPEG1, SLC6A9, HIP1R, PSMD12, CLIC4, KCNK1, ZFP36L1, SLC44A2, SCN2B, BNIP1, ZDHHC12, FASTKD2, APOBEC3G, KCNQ4, KRT1, ARIH1, PKN2, GBE1, STATH, GBX2, AQP8, ALAS2,
ZKSCAN3, PEX11A, DGKZ, PCDHGC5, WDR5, DDX39B, KCTD7, ST8SIA2, SURF1, OLIG3, CDKN2D, DNER, USP1, RPL36AL, UBA2, MAP3K10, CAMK2N1, LRG1, RBM14, CCKAR, TWSG1, CBX8, OCRL, IRX3, ACIN1,
CELF4, CASP10, ABCB11, EMG1, ANO2, NFIX, MPC1, CYP2R1, TMSB10, UBR5, GRIP2, CLNK, LDHC, BMF, PKNOX1, HIVEP2, PAK5, GSDMB, TMEM259, TSPAN33, NCEH1, TNFRSF9, NF2, TMEM176B, DIXDC1,
MSMO1, KAT6A, RAPGEF2, HOPX, ZFPM1, GH2, PRKAR1B, MEST, RAB26, MYH10, ITGAE, ACACB, LRRC3, DGKB, ISCU, FMN2, CLEC3B, CHMP5, PPA2, DLX6, GLRX5, PIAS2, ACADL, RFTN1, NNAT,
ZNF609, SCRIB, BTNL2, NLRC3, TARBP2, RBSN, TRPM6, IRX6, EPHB3, RAB24, TNFSF15, UBA6, LIN7A, HSD17B1, NMT2, WNT5B, TGFBR3, GNAI1, SOCS6, KYAT3, H1-4, CYP3A5, KCNJ15, CCNE1, CNN2,
TRIL, CCNT1, IFI30, NDUFB1, FLI1, SLC25A17, GNGT2, CYP2C18, CLIC6, TFDP3, TCF7, DDX53, SYNDIG1L, EHD2, ADGRE1, CHODL, RTF2, AFF2, RPS21, DNAJB5, CLCF1, NAPA, EIF4G2, AFM, RTN2,
AATF, NECTIN3, CCL27, NRG2, OSMR, ASS1, ATG16L2, FOXJ1, SHC3, AASDHPPT, MON1A, USP46, PI4KB, ADRA2B, ZFAND2A, IPO5, LCP2, CD3D, EPHB6, FABP2, SNAP47, LMTK1, GJC3, DYNC1I2, LDLRAD3,
SFRP2, DNAJB12, HS3ST6, ECM1, DHTKD1, IDH3G, UGGT1, WASF2, SSTR2, ORAI3, VEZF1, RNF19A, IHH, TNFRSF4, PPP2R5A, OASL, CCNG1, ABCE1, SORBS1, CLEC4E, CORO7-PAM16, ARNT2, ACADVL, TIMM50, ALLC,
TRMT10C, PRDM1, ACOT7, MTMR2, BAZ2A, CNGA2, PSMB2, PMP2, HLA-DPA1, KHDRBS2, QRFPR, CREB3L3, TSPAN17, GSTA3, HSPB7, GJA8, RAB3C, PSMB1, IP6K1, PSMD7, CTNNA1, KPNA1, NAV2, NDUFAF1, SDHD,
FAF2, SLC7A10, NIPSNAP2, MAP7, PFDN2, TMEM219, PLCH2, NME4, CYB5R2, TEX264, NR1D2, TPCN1, TAAR9, CYP26B1, KIF21A, CCAR2, STAP2, ZDHHC7, STAM2, KDELR1, SPOCK1, THPO, NUCB2, GRID1, SCN1B,
EMD, ZBTB33, YOD1, CUL4B, SRSF9, AK5, NIPSNAP1, GATM, HPGD, ACVR1, APOF, DHRS9, CEPT1, BCKDHA, YIPF1, SEPTIN8, EPHA6, CHID1, ICMT, OSBPL8, SLC6A8, YTHDC2, TECR, CD53, SLC14A1,
HSPB9, CAPZB, CHRNB1, KDM5A, CDK16, MTA1, TTL, CACNG5, ATP6V1F, MYO6, ALDH9A1, SH3BP5, KLK7, HSPA1L, BRD3, SNX15, GLIS1, HAS2, SLC20A2, ATP8A1, RNASEH1, CSF2RB, KRT14, NUP88, TCN2,
AFMID, MCOLN3, PPP2R2C, ATP5MF, INPP1, TSPAN18, BTC, IFITM2, RRAGB, C1QTNF4, NCOA2, SOX21, VAT1L, ANGPTL3, EPHX1, ATE1, RAB9A, ENPP6, PTPRR, PRRC2A, CDIPT, KCNA6, PMVK, AQR, IRF6,
DPP9, MTCH1, ITGB8, PLSCR3, SAE1, ST8SIA1, SGTA, ZDHHC2, BCL10, MFSD8, TSPAN7, RPL8, SDHAF3, CD5, CXCL14, PRKCQ, BAZ2B, KCNT1, PCLAF, PIK3R3, IKZF1, FBLN5, AACS, FARP1, VIRMA,
HASPIN, ERCC2, MBD4, SMARCA2, VPS54, LAMTOR2, TNFSF8, SELENOF, AGAP2, PTGIS, LCT, EDN2, RNF146, HRG, TTLL6, CUBN, PIGR, RPS13, PPIL2, PODXL, OCA2, PSMD3, UBE2D3, FZD7, APEX2,
CYB5R5, AHCYL1, FYB1, ZDHHC3, TRIM3, SH2D3A, STARD13, GPD2, IL23R, PEG3, NCKAP1L, TIAM2, NUP50, CYB5R4, TIGIT, TRPM5, SGIP1, CDK18, RBM4, EHHADH, SYT13, MPC2, NMT1, FGF19, ABCA3,
MTDH, PMPCA, NINL, GTF2I, SIGLEC14, GBA2, NDUFAF2, KCNK10, EGLN2, HINFP, TRMT61A, SOCS7, CDC42BPA, DUSP4, USP2, PACC1, LRAT, TEAD1, PSMC5, UGT1A3, CUL4A, CDA, ZIC4, TMEM41B, NLK,
HOXA5, HNRNPR, MAPK4, GLRX3, ARL6IP5, CD37, UBE2H, ABCC5, GLT8D1, GPR65, CRABP2, CD177, RHOD, PRKAB1, BHLHE22, SNRPG, TACR2, LAMTOR4, HSPA12A, STAT4, PHOX2B, QDPR, SERPIND1, MSI2, TAB3,
STXBP5, IDI1, DCP2, IL3RA, ZNF598, DUSP26, LGALS2, GNAI2, MPDZ, EPHA7, CCNDBP1, FZD8, GNB3, CD79A, ANLN, IL19, FAF1, ATOH7, SLC45A2, CASZ1, CSN1S1, INPP4A, CYS1, LPAR3, CHML,
SLC2A13, GSKIP, SIK3, SEMA3E, FAM47E-STBD1, TBC1D1, NCKIPSD, SEPTIN1, PDHX, RPS23, LHFPL3, ARHGAP27, PPP1R12A, MAP3K8, SP4, SCG5, RRAGD, YARS2, C7, ZSCAN31, TPTEP2-CSNK1E, MARK3, PRSS2, ITIH3, MYL6,
PMF1, TALDO1, DCC, APOO, EIF2S2, TOP2B, WNT8A, RUVBL2, AP3B2, PPP2CB, FRK, ASIC1, ANO3, SLC17A9, REG1A, MAPKAPK5, TRPC4AP, UBE2G2, CDH10, STT3A, CD84, BIN3, BACH2, KCNMB2, NDST1,
GOLGA5, RPS4X, MPHOSPH9, SRSF11, UGT2B17, LPAR2, RALB, GPRC5B, BLOC1S3, CYP26A1, RCAN2, PLS3, JPT1, CLTRN, VPS13D, VAV3, PEG10, GNAI3, H2AB1, STS, TCIRG1, CARD9, BIN2, SELENBP1, STAG1,
MYLK, KCNB2, OR11H1, E2F4, RPS16, CHRD, GHRHR, RO60, UPF2, AQP6, HDLBP, MT1H, RUVBL1, TTLL1, COX15, IGF2BP3, HMGCL, CD1D, PTPRA, FOXK1, SERPINA7, MINDY2, CKAP2, PFKFB2, SFXN5,
RRAD, BMERB1, PTPN13, RPS20, RPL9, SVIP, CGN, IQSEC1, ICOS, SNX7, LNP1, MAS1L, GSTK1, HS2ST1, WASHC1, NR5A1, ITGB4, RNF112, MST1R, LTBR, HP1BP3, RNPEP, GBP5, PIP4P1, TRIM5,
LMOD1, MBOAT4, SCN3B, DRAM1, ZFY, BMPR1A, MACROH2A1, SEPTIN2, ITGA3, TBCB, EXOC3, NBEAL1, COPZ1, SIK1, NAB2, IGFBPL1, CXADR, PTDSS2, OARD1, RBM39, NBEA, C6, NBPF15, MEIS1, SPTA1,
LHX5, PDCD1LG2, NREP, TFAP2C, KRT10, TNFAIP2, AGK, GSTA2, C8G, PBK, LSS, ITPKA, MAP3K4, SLAMF1, CHCHD6, C8B, GNB2, RPL23A, SEMA5B, GOLM1, ABI2, DCD, RPS27, TICAM1, PADI1,
NAPB, IFI6, NME2, ARHGEF1, HJV, TCHH, ENPP7, ARHGAP45, NEIL3, ITIH1, VRK3, MUC5B, SUCLA2, LRRN1, SLC47A1, RPL3, CASC3, TRIM71, SNTG1, CELF3, TSPAN8, STX12, ERBIN, SCARF1, HTN1,
FBP1, STBD1, HECW1, LONP2, OSGIN1, CDC7, DUSP3, SQOR, CALHM6, BEX1, NXNL2, JPH3, EEF1B2, CDK17, SLC2A14, WNK1, COMMD1, GRID2IP, ERCC6, TDP2, NXNL1, ATP6V0A2, PITX2, SEC24B, SLC22A17,
E2F2, LY6E, MTF1, DBX1, MT1M, PTPN7, RBP1, EXOC6, SENP7, PLIN4, CCDC88A, PRKAG2, NAV1, ZFHX3, AICDA, PCP2, MAT2A, SLITRK5, PFDN6, TRPV5, SIK2, FKBP3, MACROD2, PHYH, SIAH2,
UGT2B15, ONECUT2, GNPTAB, HNRNPH3, COQ7, ADAMTS7, PLEKHA1, NHLH2, IL13RA1, SLC19A3, JCHAIN, FRMD8, TRIM16, MIER1, POLR2E, TAS1R3, VWA1, NUP160, RAP1A, DNASE2, NAGA, LDHAL6B, GOT1, NFKBID, CD52,
CCNI, TCF12, IDH3B, VRK2, SLC26A3, PDK3, ADCY9, SRCIN1, FOXF2, KDM2B, MRI1, CERS3, RAB12, TNFRSF13C, ATG2B, ARPC3, SMC3, RPS8, GIPC1, SELENOH, RAB33B, KRT31, PHF8, CALCRL, KIF1C,
KDM5B, EIF1, BIRC6, NT5C2, ICA1, PPM1A, STMN3, PACRG, ALDH1B1, SMG6, SMURF2, BACH1, NME1, PCDHA1, MDC1, DOCK7, DNAJC19, PLXNC1, CSPG5, KCNIP2, PMPCB, PTGFRN, LAMA1, CYP4F2, SUOX,
TSBP1, SLC4A1, ANTXR2, TSN, SHISA6, RNF7, RPLP1, COG3, DKC1, AMIGO1, PLAA, SMAD6, TCN1, MZF1, AVPR2, TNFSF14, MRS2, CASKIN1, HTR3B, SYT3, FAIM2, FCN1, CRX, ACVR1B, GMPR,
CAPN7, ARVCF, KCTD12, CD5L, DDX1, HLA-DMA, CD70, HAND2, ARFGEF2, NEMF, TRIM67, TACR3, WNT10A, PCDH15, RPS26, DOCK11, IFI44, PSMD1, CDC5L, FUT8, NMU, MPG, UBE2W, SLC33A1, RAB11FIP2,
RPS9, CPN1, CLYBL, TOM1L2, BAG4, LPO, CAP1, GPRIN3, FMN1, CHRNE, CETN2, SH2B1, NID2, MMP11, RAMP3, TENM2, MTTP, CNTNAP5, PGAM2, HPR, CACNG4, CPS1, VPS28, ABCB7, MAPKAPK3,
DNAJC2, ACTL6A, RBM25, KLRG1, ATP2C1, TMEM108, TSC22D4, PSMC6, ATXN2L, SERP1, NFE2L3, LRP12, CDKL1, RCAN3, RPS25, SC5D, MUC5AC, FRS2, RHD, COQ9, STARD6, ADORA2B, NUP107, CHRNA9, KDSR,
HOOK1, SH2D3C, RBM15B, FXYD7, RASGRF2, LHX1, EXOC7, TNS1, GUF1, AKAP13, GPR161, SEMA3G, KDM4A, DYNLT1, DHX36, SLC10A4, ASNS, SHISA7, BET1, KAT7, CSH2, QRICH1, UBN1, ERO1B, MYO19,
NTSR2, PAIP2, AARS2, IER3, TIMM13, RPL28, CNMD, CNOT4, SLC6A15, BMX, GK, CORO1B, VANGL2, ZDHHC13, AGL, UGT2A2, RBCK1, DHX15, AKR1B10, SULF2, FCN3, RAB7B, PEX10, DOT1L, CCR9,
FMOD, UBE2J1, FAM47E, PLA2G15, GOLIM4, UBE2M, DIRAS2, PCDHA4, PTPRF, GRAMD1B, FANCB, CRADD, LIG4, ZKSCAN7, MC2R, GADL1, GZMK, SCP2, SPART, SEPTIN9, ZC3H13, CCL3L1, VPS36, PLA2G1B, PPP1R8,
SEC61B, SIGLEC5, SLC22A12, ANOS1, GDPD3, PRMT2, SLCO2A1, SYNE2, PREX1, MCPH1, LTB, IL38, PJVK, UNC5D, BCL2L10, ERCC3, KCNE2, RAB18, PCLO, EDAR, NHLRC2, XRN2, SRP9, PPP4R3A, KCTD13,
UBA52, CBX1, PDCD10, LANCL2, TP73, PEX2, DOK3, NADK, BMPR1B, PRORP, LIAS, SERPINI2, TMED9, EPS15L1, PBX1, LY75-CD302, B4GALNT1, APBB1IP, TRIM59, RND3, FAM120B, STEAP4, AIRE, MMP28, COL8A1,
CUTA, REG3G, HCN1, NUP205, ITGA7, EREG, SPOCK2, LDHAL6A, C12orf57, PIWIL2, FGFBP1, EDC4, PFKFB1, FGFR4, RPS19BP1, CEP290, CPXM2, AS3MT, SNX14, TSNARE1, ROMO1, TNFRSF8, ERF, KHK, ZFX,
CYGB, RPS15A, SLC25A10, NEK4, PLXND1, SNX19, RPS19, NIPA2, KDM1B, GJC1, CDIP1, MDGA2, CREB3L2, SDC2, SPTB, ETV1, TOB1, TREX1, CD6, MSX1, FAM171A2, GLI2, LARS1, COPS4, TULP4,
UPF3A, CAMK1G, ZNF184, NEU3, PGRMC2, BEX2, AQP11, DAZAP1, SESN3, ALDH1A3, PPP1R9A, LAMTOR3, UGT2B4, RBM14-RBM4, GTF3A, BRK1, PEX13, STX16, SUGT1, PSMD13, SHISA9, CHMP1A, DUOXA1, HTN3, ITIH2,
COLQ, PAK3, RPL29, NR5A2, BCO1, KLF7, LY75, UBR2, SLC28A2, NRROS, SLC5A11, FBLN2, CSMD2, ACVR1C, RNMT, NUB1, USP47, GK2, KIFBP, KDM2A, BRDT, TMEM132D, FBXL7, TBX5, STAU2,
CALHM5, GNG7, GPR141, CELSR3, ZFYVE26, GFRA3, FOXQ1, PCDHA7, CD48, FOXC2, LTB4R2, OBI1, SEPTIN6, PCDHAC2, RAB5C, ECH1, PSD2, SUGP1, TTLL7, ARHGAP33, CDH4, CD7, RHOBTB3, RRBP1, DPP3,
HOXA3, BRWD1, PPT2, RNF216, HINT1, RANBP9, GPR85, INSIG2, DYNLRB1, HEYL, TBCE, KLK4, PARP14, MVP, CACHD1, GPC2, ABCB9, SSR1, KCNMB1, PITPNM1, ATP2B3, TAAR2, BPIFB4, GABRE, MTA2,
TRIP10, HOOK2, TRAPPC10, EDIL3, ERLIN2, FCGBP, U2AF1, RABAC1, AK4, KCNK18, CLEC5A, RNF11, LTBP1, SCRT1, NR0B1, RPL27, IL17C, SULT1A4, PJA1, NELL2, CCN3, UNC50, PSMG1, SFRP4, EEF1D,
GRK6, CEBPG, PKD1, GLRA1, KLF15, PDS5B, TBC1D24, GCNT2, PARD3, PEX11B, REEP5, GAA, NKX2-5, CDC34, ACSF2, KCNK4, TRRAP, RNF8, PRPF40A, PCDH7, UGT1A5, WDR36, F5, ATCAY, ZNF77,
EXTL3, TRAF5, MYO7A, TNFRSF14, CD320, MRPL10, TXNL4B, GATAD2B, SLC38A10, GALNT2, AUP1, TMX2, SLC19A1, HAS1, RERE, GLP2R, PI4KA, PSMD6, PPP1R3C, WNT9A, CTDSP1, RBP3, MTA3, B3GALT4, USP24,
RBM17, PCDHA8, MTX1, MARCKSL1, RPL15, TSPAN2, FAIM, SELENOO, SELENON, ITGA8, ACOT11, MTPN, KCNK9, ACTR3C, GPD1, CHD3, FANCD2, UMOD, MSH3, WNT9B, SEC63, CALU, HPSE2, SLC29A2, RFX3,
OTX1, TPM2, PI16, PRRT2, SEMA4G, PGPEP1, SCO1, GTF2F2, ADM2, IRS4, MCM7, GGCX, MYBL2, SLC10A1, SEMA4A, ZIC2, MAT1A, RPS24, KRT8, B4GALT1, CMPK2, KCNH7, TPO, PPP1R10, LAMC3,
PLPPR4
